# reelin complex

Organism: Mus musculus
Source: Gene Ontology annotations
Aspect: cellular component
Evidence codes: IEA electronic annotation; ISO sequence orthology

An extracellular complex that binds lipoprotein receptors VLDLR and APOER2, cadherin-related neuronal receptors (CNRs) or alpha3beta1 integrin and induces various downstream, reelin-dependent, phosphorylation cascades. It ultimately affects polarization, differentiation, neuronal migration and layer formation in the embryonic brain and neuron growth, maturation, and synaptic activity in the postnatal and adult brain.

Genes annotated directly (1):
- Reln (reelin): part of, IEA; ISO

Identifier: GO:0110157
Parent terms: is a extracellular protein-containing complex
